Organism: Homo sapiens
Source: Harmonizome dataset HMDB Metabolites of Enzymes
Set type: metabolite
Association: protein-metabolite associations by manual literature curation
Measurement: association by literature curation

Genes (34):
- APOA1 (apolipoprotein A1)
- APOA4 (apolipoprotein A4)
- APOA5 (apolipoprotein A5)
- APOB (apolipoprotein B)
- APOC3 (apolipoprotein C3)
- APOE (apolipoprotein E)
- CD36 (CD36 molecule (CD36 blood group))
- CEL (carboxyl ester lipase)
- CES1 (carboxylesterase 1)
- CETP (cholesteryl ester transfer protein)
- CPT1A (carnitine palmitoyltransferase 1A)
- CPT1B (carnitine palmitoyltransferase 1B)
- CPT2 (carnitine palmitoyltransferase 2)
- DGAT1 (diacylglycerol O-acyltransferase 1)
- DGAT2 (diacylglycerol O-acyltransferase 2)
- LIPA (lipase A, lysosomal acid type)
- LIPC (lipase C, hepatic type)
- LIPE (lipase E, hormone sensitive type)
- LIPF (lipase F, gastric type)
- LIPG (lipase G, endothelial type)
- LPL (lipoprotein lipase)
- MGLL (monoglyceride lipase)
- MOGAT1 (monoacylglycerol O-acyltransferase 1)
- MOGAT2 (monoacylglycerol O-acyltransferase 2)
- MOGAT3 (monoacylglycerol O-acyltransferase 3)
- MTTP (microsomal triglyceride transfer protein)
- P4HB (prolyl 4-hydroxylase subunit beta)
- PLB1 (phospholipase B1)
- PNLIP (pancreatic lipase)
- PNLIPRP1 (pancreatic lipase related protein 1)
- PNLIPRP2 (pancreatic lipase related protein 2 (gene/pseudogene))
- PNPLA3 (patatin like domain 3, 1-acylglycerol-3-phosphate O-acyltransferase)
- PNPLA4 (patatin like domain 4, phospholipase and triacylglycerol lipase)
- SLC27A1 (solute carrier family 27 member 1)

Gene list: TG(20:5(5Z,8Z,11Z,14Z,17Z)/24:1(15Z)/22:6(4Z,7Z,10Z,13Z,16Z,19Z))
Link: http://www.hmdb.ca/metabolites/HMDB55743
